GO term: protein dimerization activity
Species: Pseudomonas aeruginosa PAO1
Database: Gene Ontology annotations
Description: The formation of a protein dimer, a macromolecular structure consists of two noncovalently associated identical or nonidentical subunits.
Identifier: GO:0046983
Parent terms: is a protein binding
Child terms with annotated genes: protein homodimerization activity (11)
Aspect: molecular function
Evidence codes: IEA electronic annotation

Genes annotated directly: enables, IEA (10):
asd, clpX, eraS, narX, PA0600, PA3116, pdxB, phzM, rpoA, sdsA1

Further genes annotated to more specific terms (10):
- bioD (ATP-dependent dethiobiotin synthetase BioD)
- grpE (heat shock protein GrpE)
- hemF (coproporphyrinogen III oxidase)
- hpaA (4-hydroxyphenylacetate 3-monooxygenase large subunit)
- lysS (lysine--tRNA ligase)
- PA1204 (NAD(P)H-dependent FMN reductase)
- PA1252 (bifunctional Delta(1)-pyrroline-2-carboxylate/Delta(1)-piperideine-2-carboxylate reductase)
- PA5184 (chorismate mutase)
- pagL (lipid A 3-O-deacylase)
- phoU (phosphate uptake regulatory protein PhoU)
